microRNA: rno-miR-1839-5p
Species: Rattus norvegicus
Database: miRDB v6.0
Method: targets predicted by MirTarget, scored from 50 to 100; a score above 80 is most likely real

Predicted targets, score 80 to 90 (33):
Scgb2a1 Slc39a8 Bpnt2 Cercam Hoxb7 Adrb2 Xpo7 Msx3 Tsc22d3 Lilrb2 Lsm8 Ppp1r7 Slc5a6 Mybl1 Acvr1c Gatm Il2rg Sephs1 Slc26a3 Pou5f2 Nxpe3 Snn Ferry3 Chd6 Zfyve26
Svil Rpgrip1l Nt5dc3 Zbtb26 Bin3 Slc6a4 Rab11fip4 Prpf38b

Predicted targets, score 90 to 100 (7):
Cd244l1, Clec9a, Gata6, Golga3, Il18bp, Klhl4, Zfp512b
